# 2-arachidonoylglycerol CTD 00003218

Organism: Homo sapiens
Source: Enrichr library DSigDB
Set type: genes related to a drug: targets, kinase assay hits, perturbation signatures and literature links
Resource: http://tanlab.ucdenver.edu/DSigDB/DSigDBv1.0/

Genes (18):
ALDH1A1, CCL2, CES1, CES2, CNR1, CNR2, CREB3L3, CXCL8, CYP27A1, CYP7A1, CYP8B1, HPGD, IL2, INS, PPARG, PTGS2, TRPV1, VDR
